# TG(20:1(11Z)/20:3n6/20:3(5Z,8Z,11Z))

Organism: Homo sapiens
Source: Harmonizome dataset HMDB Metabolites of Enzymes
Set type: metabolite
Association: protein-metabolite associations by manual literature curation
Measurement: association by literature curation

Genes (34):
APOA1, APOA4, APOA5, APOB, APOC3, APOE, CD36, CEL, CES1, CETP, CPT1A, CPT1B, CPT2, DGAT1, DGAT2, LIPA, LIPC, LIPE, LIPF, LIPG, LPL, MGLL, MOGAT1, MOGAT2, MOGAT3,
MTTP, P4HB, PLB1, PNLIP, PNLIPRP1, PNLIPRP2, PNPLA3, PNPLA4, SLC27A1

Link: http://www.hmdb.ca/metabolites/HMDB50643
